Organism: Homo sapiens
Source: Enrichr library ARCHS4 TFs Coexp
Set type: genes whose expression correlates most with the named gene across public RNA-seq samples
Resource: http://amp.pharm.mssm.edu/archs4

Genes (299):
AC000041.8, AC004692.5, AC004754.3, AC007279.2, AC007383.6, AC007881.4, AC079150.2, ACTG1, ADISSP, AGGF1P1, AGGF1P10, AKAP17A, ALG1L15P, AMFR, AMHR2, ANKRD49, APBB1IP, ARMC6, ASMTL, ATG4B, ATP5F1AP7, B3GAT3P1, B4GALT7, BAK1, BCRP3,
BTNL2, C11orf91, C1orf159, C22orf15, C22orf42, C9orf78, CCDC107, CCDC121, CCDC61, CCNB1IP1, CCT7, CD200R1, CDCA4, CDCA5, CDH12P1, CDH12P3, CDK5RAP3, CENPV, CEP131, CHERP, CHTF18, CHTF8, CLCN7, CLCNKA, CLEC18A,
CLEC18B, CNOT3, CNPY3, CNST, COQ4, CRTC2, CSK, CSTF2T, CTB-47B11.1, CTB-50L17.10, CTC-448F2.6, CTD-2312P21.1, CTD-2545M3.6, CTD-2561J22.1, CYBA, DALRD3, DCAF15, DDB2, DDO, DDX39A, DOHH, DOLPP1, DSCR4, DTYMK, DVL2,
EDC3, EEF1G, EIF2B1, EIF3F, EIF4A3, ELOF1, ERCC2, EWSR1, EZH2, FAHD2B, FAM50A, FARSA, FCHO1, FO538757.1, FTOP1, GCSHP5, GOLPH3L, GS1-393G12.13, GTPBP1, HECTD3, HES4, HIRA, HMGN1P8, HNRNPAB, HNRNPM,
HSDL1, HSPA4, IDH2, IL11RA, IL16, INHA, INTS11, ISOC2, ISYNA1, JMJD7, KCTD5, KIF22, KIF2C, KLF2P1, KMT2B, LHX2, LIMS2, LSM4, LTC4S, MAGEB1, MAGEF1, MAP2K5, MCM7, MED16, MED26,
MEIS3, METTL17, MLST8, MPND, MRPL12, MRPL4, MSL2, MTG2, MYL12BP2, NARF, NCAPH2, NFKBIL1, NICOL1, NIPSNAP3B, NKAPP1, NLE1, NOB1, NOC4L, NOP56P1, NPIPA3, NPM3, NT5C3B, NTHL1, NUP62, OR2W3,
OR2W6P, OR9Q1, PAGR1, PAXX, PCIF1, PCYOX1L, PDCD7, PDK3, PGAM1P2, PHF13, PIDD1, PKMYT1, PLEKHF1, POLD2, POLE3, POLR2E, PPAN, PPIL2, PPM1G, PPP2CA, PPP5C, PRPF31, PRPF38A, PRSS53, PSME3,
PSPC1, PTBP1, PTGDR, PTPN20CP, PUF60, QTRT1, R3HCC1, RAB11B, RAB40C, RASA4DP, RAVER1, RBM14, RBM42, RBM48P1, REC8, RHOT2, RMDN3, RNASEH2C, RNF168, RNPS1, ROGDI, RP1-130H16.18, RP1-206D15.5, RP11-101E3.5, RP11-1378G18.1,
RP11-195C7.3, RP11-302F12.1, RP11-325E14.2, RP11-325L12.3, RP11-355K23B.1, RP11-377K22.2, RP11-392E22.5, RP11-392E22.9, RP11-402L1.12, RP11-438P9.1, RP11-458I7.1, RP11-477G18.2, RP11-478C6.2, RP11-53I6.1, RP11-560B16.5, RP11-563H6.1, RP11-80H18.3, RP11-83M16.1, RP11-974F13, RP3-425C14.6, RP4-816N1.8, RPL13P, RPL17P2, RPL7P24, RPL8,
RPS15A, RPS15AP10, RPS2, RPS3AP42, RPS7P3, RPS9, RPUSD1, RXRB, SAFB, SAP25, SELENOH, SH2D3C, SIGLEC7, SLC25A1P5, SLC25A6, SLC27A3, SLC38A10, SLC75A1, SMARCB1, SNAPC2, SNAPC4, SNRPA, SNRPB, SOX12, SPATA2L,
SRRT, SSX2, SUV39H1, TAB1, TEDC2, TFAP2B, THOC6, TIMELESS, TMCO6, TMED9, TMEM198B, TOE1, TRABD, TRAF2, TRAFD1, TRAV10, TRMT1, TRMT2A, TTLL12, UBA1, UBXN1, UNG, UNK, USP19, USP20,
USP39, USP6NL, VDAC2P2, WDR18, WDR5, XPC, YJU2, YRDC, ZBTB49, ZFTRAF1, ZNF14, ZNF205, ZNF223, ZNF574, ZNF581, ZNF616, ZNF672, ZNF692, ZNF707, ZNF727, ZNF775, ZNF787, ZPBP, ZRSR2

Gene list: ZNF212 human tf ARCHS4 coexpression
